thymidylate synthase activity
Xenopus laevis, Gene Ontology annotations

Catalysis of the reaction: 5,10-methylenetetrahydrofolate + dUMP = 7,8-dihydrofolate + thymidylate.

Identifier: GO:0004799
Parent terms: is a 5,10-methylenetetrahydrofolate-dependent methyltransferase activity
Aspect: molecular function
Evidence codes: IEA electronic annotation

Genes annotated directly (1):
- tyms.L (thymidylate synthetase L homeolog): enables, IEA
